Organism: Mus musculus
Source: Alliance of Genome Resources curated wild-type expression
Aspect: anatomical structure

Genes expressed here (8):
- Hes1 (hes family bHLH transcription factor 1): (TS15, RNA in situ) PMID:14702043
- Pcsk9 (proprotein convertase subtilisin/kexin type 9): (TS14, RNA in situ) PMID:12552133
- Sox17 (SRY (sex determining region Y)-box 17): (TS15, immunohistochemistry) PMID:39726108; (TS15, immunohistochemistry) PMID:29023691
- Pdx1 (pancreatic and duodenal homeobox 1): (TS15, immunohistochemistry) PMID:29023691
- Tes (testin LIM domain protein): (TS15, knock-in reporter) PMID:17937400
- Stab2 (stabilin 2): (TS15, immunohistochemistry) PMID:17626278
- Kdr (kinase insert domain protein receptor): (TS15, immunohistochemistry) PMID:17626278
- Onecut1 (one cut domain, family member 1): (TS15, RNA in situ) PMID:9441665

Further genes annotated to more specific terms (11):
Eps15, Dtna, Alb, Hnf4a, Met, Hlx, Jag1, Med24, Hhex, Ambp, Cdh1

Structure: biliary bud
Identifier: EMAPA:16561
Parent terms: part of foregut-midgut junction
Child terms with annotated genes: biliary bud intrahepatic part (4); gallbladder primordium (10)
